Set: protein localization to membrane
Species: Homo sapiens
Database: Harmonizome dataset GO Biological Process Annotations 2023
Description: A process in which a protein is transported to, or maintained in, a specific location in a membrane. (Gene Ontology, GO_0072657)
Link: http://amigo.geneontology.org/amigo/term/GO_0072657
Set type: biological process
Association: gene-biological process associations from curated gene annotations
Measurement: association by literature curation

Genes (193):
SYNE3, RAB29, SPTBN1, WDR19, TSPAN14, LIN7A, RAB38, ANK1, RAMP1, RAB6B, CACNB2, PSMD10, AGRN, PTCH1, ITGA4, ZDHHC7, ARL5B, FRMPD1, RAMP2, RAB11A, LIN7B, RAB3D, TM9SF4, EHD1, CRB3,
ITGB7, FLOT1, MYO5A, NRXN2, RAP1A, SH3PXD2B, RAB10, RAB8A, ZDHHC2, HYCC2, TMED2, RAPGEF2, EHD4, PIP5K1A, CAPN3, DPP10, RAB3C, PIGW, EZR, EPHA2, NRXN1, CDH1, GAK, EPB41L3, TM9SF1,
NHERF4, STXBP1, PKP2, SH3GLB1, HYCC1, NHERF2, NUP54, S100A10, RAB3A, TTC7A, TNFRSF1A, LRP6, ROCK2, INPP5K, ABCA12, CD81, PACSIN1, PACS2, GAS6, ZDHHC22, RAB40A, SHANK3, TNIK, ZDHHC23, TSPAN15,
WDR72, EFR3B, MRAP2, ARL5C, ZDHHC15, ACTN2, KCNB1, MADCAM1, RFTN1, TSPAN5, KCNIP4, JUP, DVL1, P2RY1, CLASP2, NLGN1, AP3D1, ITGB1BP1, RAB34, TM9SF3, PKP3, CPE, PIGR, PDZK1, DPP6,
DLG1, PICK1, CACNB3, CAV1, TTC7B, PALS1, RAB8B, CAV3, LIN7C, DENND4C, ATP1B3, EHD2, LRPAP1, PACS1, MAP7, SPTBN4, FYB2, ABHD17A, TMEM88, TSPAN33, PDZD11, ZDHHC3, ITGAL, RAB40B, IKBKB,
RAB6A, AP4M1, THY1, NUP155, EMP2, RDX, ADIPOQ, HPS6, NLGN2, NKD2, MAGI2, ATP1B1, RAB32, BRAF, TNF, RAB11B, FLNA, RAP2A, HGS, ZFYVE27, PLEKHF1, PPIL2, SEC16A, ARL5A, ANK2,
TMEM150A, ITGB2, PRPH2, EFR3A, EHD3, RAB12, FCHO2, PTN, TMEM147, F11R, ANO1, C2CD5, SCN3B, BID, FGF13, ARL3, KCNIP3, SMURF1, LRRC4, RAPGEF6, CYP46A1, FERMT2, RAB40C, BSG, ANK3,
SLMAP, TESC, FYB1, WNK3, KCNB2, RAB3B, RABEP1, PRAM1, FLOT2, NPC1, RAB13, RAB40AL, TM9SF2, TRARG1, RAMP3, PDZK1P1, NHERF1, ROCK1
